Organism: Mus musculus
Source: Alliance of Genome Resources disease annotations
Evidence codes: IEA electronic annotation

Associated genes (1):
- Iqcb1 (IQ calmodulin-binding motif containing 1): implicated via orthology, IEA based on IQCB1 (Hsa)

Disease: Senior-Loken syndrome 5
A Senior-Loken syndrome that has material basis in homozygous or compound heterozygous mutation in the IQCB1 gene on chromosome 3q13.
Identifier: DOID:0061279
Synonyms: SLSN5
Parent terms: is a Senior-Loken syndrome
